microRNA set: adrenergic receptor signaling pathway (GO:0071875)
Species: Mus musculus
Database: miEAA, GO Annotations indirect mature

microRNAs (14):
mmu-let-7b-5p mmu-miR-10a-5p mmu-miR-10b-5p mmu-miR-1192 mmu-miR-199a-5p mmu-miR-290a-5p mmu-miR-292a-5p mmu-miR-30e-5p mmu-miR-339-5p mmu-miR-377-3p mmu-miR-425-5p mmu-miR-495-3p mmu-miR-706 mmu-miR-9-5p
